Organism: Homo sapiens
Source: Enrichr library PFOCR Pathways 2023
Set type: genes read from a pathway figure of a published paper
Resource: https://pfocr.wikipathways.org/

Genes (9):
CCL12, CCL2, CXCL1, CXCL10, CXCL2, IL1B, MTOR, SLC16A1, STAT3

Set: PMC6722770 F3a
Study: PMC6722770
